Transcription factor: ZBED1 (zinc finger BED-type containing 1)
Species: Homo sapiens
Database: ChEA3 tissue library, prostate
Content: genes co-expressed with the factor in samples of this tissue

Co-expressed genes (300):
ABHD16A, SMIM10L2B, ORAI3, RP11-505K9.4, ZBTB32, AC010642.2, AL365273.1, RP11-844P9.2, IDSP1, RAB40AL, KDM8, RP1-172N19.1, RP11-1281K21.2, AP000304.12, AF011889.5, GOLGA8O, RP11-403P17.5, SIGLEC6, AC073135.8, CICP6, IL21, PCBP2, RP11-536C10.20, RP11-697N18.3, BMS1P7,
RP11-536C10.12, RP11-77K12.5, TCP10L, PPP2R2D, CSPG4P5, RP11-141C7.5, CICP4, BCRP7, GLUD1P6, CTD-2666L21.1, IGKJ2, WFIKKN2, CTD-2649C14.1, DEFB109B, CLDN34, AC025263.3, RP5-937E21.8, ARSLP1, AC093724.2, GOLGA2P2Y, RP11-303G3.6, RP11-382B18.5, ALPI, FAM90A2P, CSH1,
PPP1R2P1, REG3A, CR848007.2, SIGLEC22P, RP11-15B24.3, AC055876.1, XX-FW81066F1.2, DEFB131A, RP11-343C2.7, RP11-192I24.1, SPDYE18, HSFY2, RFPL1, RP4-614O4.11, RP11-605P22.1, RP11-506K19.1, PARP4P3, ADGRG3, TBC1D14, RPL23AP51, RBMY2BP, RP13-33H18.1, RP11-586K12.13, TBC1D26, RP11-433C9.3,
RP11-346J10.2, TRGV1, DEFB109D, RP11-1221G12.2, PFN1P3, RP11-123K3.4, CTD-2313N18.7, AC005779.2, AC093063.2, AC004381.8, RP13-228J13.10, TRGV3, FAM187B2P, BMS1P21, OR6E1P, RP11-402G3.5, EEF1DP2, RP11-23J9.6, GOLGA8M, TRGV5, BPIFB9P, AC090774.2, FAM238A, CHST4, AC007228.8,
UGT2A3, TP53TG3D, GAPDHS, CTD-2285G11.1, AC023908.1, NCOR1P1, RP13-210D15.4, CYP4F24P, IGKJ1, RP11-481L19.3, ENPP7P1, CLCP1, RP11-73B2.6, RP11-403I13.4, RP11-98L5.5, CSH2, RP11-407P15.1, RP11-403F21.4, GS1-600G8.4, RP11-369J21.13, PYY2, RP11-106M3.2, PGA5, ENPP7P7, CTD-2547E10.6,
ZCCHC18, RP11-474N8.9, NRN1L, SAA2-SAA4, GS1-124K5.8, AP005242.1, RP11-215A19.2, ABCB1, SMIM2, AP002884.2, RP11-23J9.7, RP11-795F19.5, RP11-157L3.6, RP11-100G15.10, ACTG1P10, LDC1P, TMEM247, FAM86KP, TSSK1B, GRIFIN, OR8T1P, ENDOU, RP11-392E22.5, RP11-81A22.5, OR2A1,
UBE2Q2P6, RP11-727A23.8, RP11-508N22.9, RP11-343C2.9, KRTAP5-2, FGF10, FAM74A3, RP11-402G3.3, CYP4A26P, SULT1A2, FDPSP7, RP11-193F5.4, RP11-903H12.5, RP1-37E16.12, CTB-161M19.2, C20orf204, RP11-727A23.1, ESRRAP2, RP11-885B4.2, GS1-259H13.13, TRDC, RP11-307N16.6, UBE2Q2P11, TRIOBP, ATXN3L,
RP4-809F18.1, RP11-342A23.1, NFATC3, CTXN2, DMBT1, RP11-182J1.14, CAPN3, ANKRD62P1, OR7E101P, C3orf85, RP11-104G3.2, TSSK2, ENPP7P4, ANTXRLP1, LILRA4, CYP2G1P, RP11-266K4.1, RP11-145E5.5, PTMAP3, ANKRD18CP, PPP1R2P4, FAM86FP, ENPP7P3, MRPL35P3, FBP2,
ANKFN1, CCL27, CFAP410, RP11-551L14.8, C5orf67, OR9K1P, PKD1L3, GPR79P, LGALS17A, KLF17P2, RP11-340E6.1, VPS11, NEURL4, RP11-212P7.1, INHCAP, ST6GALNAC6, AC016582.2, RP13-210D15.9, PDPK1, DRICH1, MRPL42P4, SMURF2P1, OR5AH1P, SLC6A21P, NME2P1,
TCAF2P1, MIPEPP3, RP11-214K3.25, NAA60, HCG27, KRT8P47, ENPP7P2, LGALS9DP, SASH3, ZBTB45P1, LA16C-60G3.6, ZNF705A, UBE2Q2P16, OR5BT1P, RP11-64D22.5, CD99P1, DEFB109A, FIGNL2, PTP4A1P6, CCDC33, RAB28P5, RP11-100G15.12, RP11-404P21.9, RP11-597A11.4, PGBD4P3,
BMS1P3, CSPG4P11, ADAD2, IMPA1P1, ZFP90, DASS-23B5.1, AGAP13P, RP11-236F9.2, FAM91A3P, RP11-69H7.2, LA16C-306E5.2, CSPG4P13, OR52V1P, OR7E12P, PRSS51, RP11-330M2.4, GBGT1, ZNF550, SPTLC1P1, ZCCHC12, POM121L9P, RPS4XP16, KRT18P12, GCSHP3, TRGV4,
SULT1A3, AC009120.3, C14orf180, LINC00674, GS1-114I9.3, RNASE4, ACKR5, RP11-231I13.2, RPL13P6, PIK3R6, AC114737.3, MALRD1, GUCY2C, CTD-2575K13.6, OR5E1P, RPSAP41, MRPS31P4, KCNE5, ULK4P1, IDI2, ZNF512, DFFBP1, RP11-141C7.2, REP15, CTD-2104P17.1
